# Papillary Adenocarcinoma

Organism: Homo sapiens
Source: Harmonizome dataset DisGeNET Gene-Disease Associations
Set type: disease
Association: gene-disease associations curated from genetic association studies
Measurement: genetic association by data aggregation from genome-wide association and other genetic association studies

An adenocarcinoma that derives_from epithelial cells originating in glandular tissue, which form complex papillary structures and exhibit compressive, destructive growth that replaces the normal tissue. (Human Disease Ontology, DOID_3112)

Genes (15):
- BRAF (B-Raf proto-oncogene, serine/threonine kinase)
- CTNNB1 (catenin beta 1)
- EDNRA (endothelin receptor type A)
- EGF (epidermal growth factor)
- EGFR (epidermal growth factor receptor)
- ERBB2 (erb-b2 receptor tyrosine kinase 2)
- F2RL1 (F2R like trypsin receptor 1)
- FOXO3 (forkhead box O3)
- GABPA (GA binding protein transcription factor subunit alpha)
- HRAS (HRas proto-oncogene, GTPase)
- KEAP1 (kelch like ECH associated protein 1)
- KRAS (KRas proto-oncogene, GTPase)
- MYC (MYC proto-oncogene, bHLH transcription factor)
- NFE2L2 (NFE2 like bZIP transcription factor 2)
- TP53 (tumor protein p53)

Link: https://www.disgenet.org/browser/0/1/0/C0001420
